Disease: Culler-Jones syndrome
Species: Drosophila melanogaster
Database: Alliance of Genome Resources disease annotations
Description: A syndrome that is characterized by hypopituitarism (mainly growth hormone deficiency), and/or postaxial polydactyly and has material basis in autosomal dominant heterozygous mutation in the GLI2 gene on chromosome 2q14. Midline facial defects and developmental delay can also be seen. The condition shows incomplete penetrance and high variable expressivity.
Identifier: DOID:0080328
Synonyms: CJS; Pallister-Hall syndrome 2; PHS2; POSTAXIAL POLYDACTYLY-ANTERIOR PITUITARY ANOMALIES-FACIAL DYSMORPHISM SYNDROME
Parent terms: is a autosomal dominant disease; is a polydactyly; is a Pallister-Hall syndrome; is a hypopituitarism
Evidence codes: IEA electronic annotation

Associated genes (1):
- ci (cubitus interruptus): implicated via orthology, IEA based on GLI2 (Hsa)
